Organism: Mus musculus
Source: miEAA, GO Annotations indirect mature

microRNAs (25):
mmu-miR-466l-3p, mmu-miR-297b-3p, mmu-miR-329-3p, mmu-miR-342-3p, mmu-miR-344d-3p, mmu-miR-344e-3p, mmu-miR-181a-5p, mmu-miR-466a-3p, mmu-miR-410-3p, mmu-miR-425-5p, mmu-miR-511-3p, mmu-miR-1264-3p, mmu-miR-301b-3p, mmu-miR-362-3p, mmu-miR-466n-3p, mmu-miR-30e-5p, mmu-miR-124-3p, mmu-miR-669m-3p, mmu-miR-466d-3p, mmu-miR-377-3p, mmu-miR-340-5p, mmu-miR-466i-3p, mmu-miR-467g, mmu-miR-466e-3p, mmu-miR-760-5p

microRNA set: regulation of neutrophil apoptotic process (GO:0033029)
